Organism: Homo sapiens
Source: Harmonizome dataset GWASdb SNP-Phenotype Associations
Set type: phenotype
Association: gene-phenotype associations by manual GWAS curation
Measurement: genetic association by data aggregation from genome-wide association and other genetic association studies

Genes (162):
GABRG3, OCA2, HERC2, TCF4, LRRK1, PDGFRA, CHSY1, MTOR, IFT54, FNDC3B, LPAR1, COL5A1, ADAMTS6, SEMA3A, TMEM248, CWC27, SMAD3, ARID5B, TMEM132C, COL4A3, LINC00578, USP37, NR3C2, SOX5, PTPRD,
ATP8A1, TAFA1, GPC6, VAX2, NKAIN2, LOC729173, MTHFD1L, MDGA2, MACROD2, STN1, UBXN4, PTPRG, DNAH5, HERC1, AKAP13, TTLL4, SMPDL3B, PDE4D, MAML2, BICC1, PPARD, CS, CDH1, KCTD7, SLC8A3,
LMO7, PPP3CA, ADORA3, PTN, LOC400655, KCNE3, CCDC102A, WIPF3, SUCLG2, FLJ45872, EIF2AK4, NUB1, NXPH1, TMPRSS9, THSD7B, USP53, MTG2, GRIN2B, PAN2, SGCA, NCAM2, PRICKLE2, MAGI1, KDM7A, STX8,
LRP1B, CACNB4, NDST4, RFX8, IFIH1, PFKL, AATF, RNASEL, SNTG1, TMEM45A, DSP, ABCC4, CACNA1E, ADAMTS5, DOCK2, ADAM23, PCMTD1, PXDNL, ODAD2, CNBD1, TRIM67, KLHL3, MEP1A, DAB1, ZDHHC21,
ALDH2, TRIM62, RUFY3, CNOT11, GNPTAB, CDK6, TANGO6, IVD, PDE3B, COX6B1, GUCA1C, SCN9A, COPB1, ZNF704, DDA1, ADAM18, MAP4K4, NAA25, PARL, SASH1, ZNF30, TCN2, SPTA1, ZNF792, USO1,
ERAL1, HEPHL1, CSMD1, ZC3H4, GRSF1, ICA1L, ELOVL6, HSPA8, RLF, CHLSN, NAGA, TBCD, USP44, C8orf34, ROCK1, STPG2, ANPEP, SLC47A2, CDH11, CASS4, TRAF3IP2-AS1, FAM222B, FAM117B, CRX, CELA3A,
BPTF, CCDC33, MRPL30, TRAF4, LIN7B, CDKL2, ANGEL2, KNSTRN, DBF4, TIMP3, CEP192, SLC25A40

Set: abnormality of the anterior segment of the eye
An abnormality of the anterior segment of the eye. (Human Phenotype Ontology, HP_0004328)
Link: http://jjwanglab.org/gwasdb/gwasdb2/gwasdb2/go_trait/HP:0004328
